Transcription factor: pho (pleiohomeotic) (part 1 of 3)
Species: Drosophila melanogaster
Database: TFLink, small- and large-scale evidence

Targets (6989):
1, 14-3-3zeta, 140up, 18w, 18w-RA, 2mit, 3, 312, 5-HT1A, 5-HT2B, 825-Oak, a, a5, a6, AANATL5, Aatf, abd-A, Abd-B, Abl, abo, Abp1, abs, AC-62D, Ac76E, Acadvl,
Acat1, Acat2, Acbp1, Acbp5, ACC, AcCoAS, Ace, Acf, Achl, acj6, Ack-like, Acn, Acp32CD, Acp33A, Acp62F, Acp63F, Acp65Aa, Acp76A, Acph-1, ACSL1, Act5C, Actbeta, Actn, ACXA, Ada,
Ada2b, Ada3, AdamTS-A, AdamTS-B, Adar, Adck1, Adck5, ADD1, Adf1, Adgf-B, Adi1, AdipoR, Adk1, Adk2, AdoR, adp, Adss, Aduk, Ae2, Afti, Ag5r2, AGBE, AGBE-RA, ago, AGO1,
Agpat1, Agpat4, agt, Ahcy, AhcyL1, AhcyL2, AIF, AIMP1, AIMP2, ais, Ak3, Ak6, Akap200, akirin, Akt, al, AlaRS-m, alc, Ald1, Aldh-III, Aldh-III-RE, Aldh-III-RI, Alg1, Alg13, Alg14,
Alg2, Alg3, Alh, Alh-RI, Alhambra, alien, ALiX, Alk, Alms1a, Alp1, Alp10, Alp11, Alp12, Alp4, Alp5, alph, alph-RE, alpha-catenin-related-RA, alpha-Catr, alpha-Est1, alpha-Est2, alpha-Man-Ia, alpha-Man-Ib, alpha-Man-IIb, alpha-PheRS,
alpha-Spec, alpha4GT1, alpha4GT2, alphaCOP, alphaSnap, alphaTry, alphaTub67C, alphaTub84B, alrm, alt, Ama, amon, AMPdeam, Amph, Amun, Amyrel, ana, ana1, ana2, ana3, Ance-4, Ance-4-RA, angel, Ank2, Ank2-RH,
Ankle2, Ankrd49, anne, anon-WO0140519.53, anon-WO0172774.138, anon-WO0172774.89, Anp, Anp32a, Ant2, Antdh, antdh-RA, Antp, AnxB11, AnxB9, aop, aos, Aos1, AOX1, AOX2, ap, AP-1gamma, AP-1mu, AP-1sigma, AP-1sigma-RA, AP-2alpha,
AP-2sigma, Apc, APC4, aph-1, aPKC, Apl, Aplip1, apolpp, app, Appl, Aprt, apt, apt-RB, Apt1, AQP, aqz, ara, Arf1, Arf4, Arf6, ArfGAP1, Arfip, Arfrp1, Argk1, Argp,
Arl1, Arl2, Arl4, Arl5, arm, armi, Arms, Arp1, Arp3, Arp5, Arp53D, Arp8, Arpc1, Arpc2, Arpc3A, arr, Arr2, Ars2, Art3, Art4, Art8, Arts, aru, aru-RA, Asap,
Asator, asf1, ash1, ash2, Ask1, aSMase, AsnRS-m, AsnS, Asph, ASPP, asrij, ast, AstA-R2, AstC, AstC-R1, asun, Asx, Atac1, Atac3, Ate1, Atet, Atf-2, Atf3, Atg1, Atg13,
Atg14, Atg16, Atg18a, Atg18b, Atg3, Atg4b, Atg5, Atg6, Atg7, Atg8a, Atg8b, Atg9, atl, atlas, atms, ato, atos, Atox1, ATP6AP2, ATP8A, ATP8B, Atpalpha, ATPCL, ATPsynB, ATPsynbeta,
ATPsynC, ATPsynCF6, ATPsynE, ATPsynepsilonL, ATPsynF, ATPsyngamma, ATPsynO, att-ORFB, AttC, Atx2, Atxn7, aurA, aux, ave, Aven, awd, Awh, Axn, axo, Axs, Axs-RB, Axud1, azot, B-H1, B-H2,
B4, B52, bab1, bab2, bai, Balat, Baldspot, ball, bam, bap, Bap111, Bap170, Bap55, Bap60, bark, baz, bbg, bbg-RC, BBIP1, BBS1, BBS1-RA, BBS9, bbx, BCAS2, Bcat,
bcd, BcDNA, BcDNA.GH02439, BcDNA.GH02712, BcDNA.GH03108, BcDNA.GH04637, BcDNA.GH05095, BcDNA.GH05582, BcDNA.GH06032, BcDNA.GH06717, BcDNA.GH07466, BcDNA.GH07921, BcDNA.GH08385, BcDNA.GH08789, BcDNA.GH09358, BcDNA.LD23371, BcDNA.LD34475, BcDNA:AT09463, BcDNA:LD21794, bchs, BCL7-like, bdg, Bdp1, BEAF-32, BEAF-32-RA,
beat-Ia, beat-Ia-RA, beat-IIIc, beat-IV, beat-Va, beat-Vb, beat-VI, bel, Bem46, ben, Best1, Best2, BEST:GH12586, Bet1, Bet3, Bet5, beta-Man, beta-PheRS, beta-Spec, beta3GalTII, beta4GalNAcTA, betaGlu, betaTry, betaTub56D, Bfc,
Bgb, bgcn, bgm, bi, bib, bic, BicD, Bicra, bif, BigH1, bigmax, Bin1, bin3, Bka, bl-RB, Blimp-1, blo, Blos3, Blos4, blot, blot-RB, blot-RC, blow, blow-RA, blow-RB,
blp, blw, bmm, bnb, bnl, boca, bocks, BOD1, boi, boi-RD, bol, BomS1, BomS3, bon, bond, bonsai, Boot, bor, bora, BORCS6, BORCS7, botv, bowl, br, Br140,
brat, Brca2, Brd7-9, Brd8, Bre1, brk, brm, Brms1, brn, Bro, brp, brp-RF, Brr2, bru-2-RE, bru-3-RA, bru2, bru3, brv2, brv3, bs, bsd, bsf, bsh, bsk, bt,
bt-RA, BTBD9, BtbVII, btd, btsz, Bub1, Buffy, bug, Bug22, BuGZ, Bulli, bun, Burs, bves, bw, bwa, Bx, byn, c12.1, c12.2, C15, C3G, ca, Ca-alpha1T, Ca-beta,
cad, Cad86C, Cad87A, Cad88C, Cad96Cb, Cad99C, Cadps, Caf1-55, cag, CAH1, CAH3, cal1, CalpA, CalpB, Calr, Cals, caly, Cam, CaMKII, Camta, cana, CanB2, CAP, Cap-G, Cap-H2,
Cap-H2-RB, Capa, Caper, Capr, capricious-like, caps, capt, car, CARPA, CARPB, CASK, casp, casp-RB, cass, Cat, Catsup, caup, cav, caz, cbc, Cbl, CBP, Cbp20, Golgin97, cbt,
CCAP-R, Ccdc114, Ccdc56, Ccdc58, Ccdc85, CCHa1, CCHa1-R, CCHa2, Cchl, CCKLR-17D1, CCKLR-17D3, Ccm3, Ccp84Af, Ccp84Ag, Ccs, CCS-RA, CCS-RB, CCT2, CCT4, CCT7, CCT8, Ccz1, cd, CD98hc, Cda5,
Cda9, CDase, Cdc27, Cdc37, Cdc6, Cdc7, CdGAPr, Cdk2, CDK2AP1, Cdk7, Cds, Ced-12, ced-6, Cen, CenB1A, cenB1A-RB, CenG1A, Cep135, Cep97, Cerk, cert, cerv, Cf2, Cfp1, Cftr,
cg, cg-RF, CG10011, CG10019, CG10026, CG10057, CG10077, CG10089, CG10098, CG10132, CG10137, CG10147, CG10151, CG10151-RD, CG10164, CG10165, CG10171, CG10177, CG10194, CG10208, CG10211, CG1024, CG10249-RJ, CG10254, CG10257,
CG10260-RB, CG10274, CG10301, CG10311, CG10321, CG10332, CG10333, CG10337, CG10338, CG10339, CG10348, CG10353, CG10353-RD, CG10355, CG10365, CG10366, CG10373-RA, CG10375, CG10383, CG10405, CG10418, CG10433, CG10435, CG10444, CG10445,
CG10462, CG10466, CG10469, CG10477, CG10477-RA, CG10508, CG10508-RG, CG10508-RH, CG10516, CG10517, CG10543, CG10543-RC, CG10555, CG10561, CG10565, CG10570, CG10576, CG10581, CG10588, CG10588-RA, CG10591, CG10600, CG10602, CG10621, CG10638,
CG10646, CG10654, CG10669, CG10694, CG10702, CG10702-RC, CG10731, CG10731-RA, CG10738, CG10738-RA, CG1074, CG10747, CG10750, CG10764, CG10809, CG10814, CG10841, CG10859, CG10874, CG10874-RB, CG10898, CG10903, CG10910, CG10912, CG10918,
CG10931, CG10934, CG10936, CG10947, CG10948, CG10948-RB, CG10949, CG10959, CG10973, CG10982, CG10999-RB, CG11000, CG11008-RA, CG11023-RA, CG11029, CG1103, CG11030, CG11035, CG11049-RE, CG1105, CG11050, CG11052, CG11068, CG11069, CG11071-RA,
CG11073-RA, CG11076, CG11085, CG11089, CG11093-RA, CG11095, CG11099, CG11109, CG11112, CG11122, CG11125, CG11127, CG11131, CG11136-RA, CG11138-RC, CG11145, CG11145-RA, CG11147, CG11149, CG11159, CG1116, CG11165-RA, CG11180, CG11180-RA, CG11191,
CG11192, CG11198-RA, CG11211, CG11247, CG11257, CG11257-RA, CG11267, CG11271, CG11275, CG11279, CG11279-RA, CG11289-RB, CG11293-RA, CG11309, CG11327, CG11333, CG11345, CG11349, CG11352-RD, CG11353, CG11360, CG11362, CG11378, CG11381, CG11398,
CG11403, CG11409, CG11413, CG1142, CG11437-RA, CG11444, CG11456, CG1146, CG11474, CG11504-RA, CG11523, CG11530, CG11531, CG11532, CG11537, CG11537-RA, CG11551-RA, CG11562, CG11563, CG11586, CG11593, CG11597, CG11597-RA, CG11598, CG11601,
CG11608, CG11608-RA, CG11617, CG11630, CG11630-RA, CG11638, CG11638-RA, CG11655, CG11658, CG11663, CG11674, CG11679, CG11686, CG11693, CG11693-RA, CG11694, CG11698, CG11710, CG11737, CG11756, CG11760, CG11776-RA, CG11777, CG11777-RA, CG11779,
CG11779-RA, CG11779-RB, CG11788, CG11790, CG11811, CG11838-RB, CG11839, CG11839-RA, CG11857, CG11859-RA, CG11870-RC, CG11872-RA, CG11873-RA, CG11882, CG11885, CG11898, CG11898-RB, CG11905, CG11905-RJ, CG11910-RA, CG11927, CG11935, CG11955, CG11963-RB, CG11964,
CG11970, CG11975, CG11980, CG11983, CG11999, CG12010, CG12010-RB, CG12014-RA, CG12017, CG12020, CG12020-RA, CG12025, CG12036, CG12047, CG12057, CG12091, CG12093, CG12099, CG12104, CG12105, CG12106, CG12111, CG12112, CG12115, CG12126,
CG12129, CG12138, CG12158, CG12164, CG12164-RA, CG12171, CG12187-RA, CG12194, CG12204, CG12211, CG12213, CG12213-RB, CG12214-RB, CG12224-RA, CG12236, CG12237, CG12256, CG12268, CG12290, CG12301, CG12316, CG12320, CG12320-RA, CG12321, CG12325,
CG1233, CG12338-RA, CG12341, CG12343, CG12347, CG12362, CG12374, CG12376, CG12379, CG12384, CG12391, CG12438, CG12520, CG12576, CG12608, CG1265, CG12659, CG12676-RA, CG12698, CG12702, CG1271, CG12728, CG12729, CG12746, CG1275,
CG12765-RA, CG12768, CG12769, CG12769-RB, CG12772-RA, CG12783, CG12784, CG12814, CG12818, CG12828, CG12828-RA, CG12836, CG12848, CG12849, CG12851, CG12853, CG12861, CG12862, CG12863, CG12863-RA, CG12896, CG12901, CG12901-RC, CG12910, CG12910-RA,
CG12911, CG12914, CG12917, CG12929, CG12929-RA, CG12929-RB, CG12951, CG12951-RA, CG12963, CG12963-RB, CG12963-RD, CG12964, CG12974, CG12977-RA, CG12984, CG12984-RA, CG12985, CG12991, CG12994, CG12997-RA, CG12998, CG13001, CG13005, CG13008, CG13010,
CG13016, CG13018, CG13021, CG13022, CG13024, CG13038, CG13039, CG13040, CG13041, CG13045, CG13051, CG13054, CG13055, CG13056, CG13058, CG13058-RA, CG13060, CG13063, CG13065, CG13067, CG13069, CG13069-RA, CG13070, CG13077, CG13082,
CG13084, CG13084-RA, CG13086, CG13087-RA, CG13088, CG13088-RA, CG1309, CG13097, CG13101, CG13108, CG13113, CG13113-RA, CG13126, CG13148, CG13154, CG13165-RA, CG1317, CG13177, CG13185, CG13192, CG13203, CG13204, CG13216, CG13218, CG13223,
CG13223-RA, CG13228, CG13229, CG13230, CG13239, CG13245, CG13255, CG13258, CG13258-RA, CG13272, CG13280, CG13287, CG13287-RA, CG13293, CG13297, CG13300, CG13305, CG13319, CG13324, CG13325, CG13326, CG13331, CG13335, CG13339, CG13339-RA,
CG13344, CG13344-RA, CG13365, CG13366-RB, CG13372, CG13373, CG13398, CG13437, CG13449, CG13484, CG13501, CG13502, CG13502-RA, CG13513, CG13514, CG13515, CG13516, CG13529, CG13531, CG13532, CG13551, CG13560, CG13560-RA, CG13561, CG13569,
CG13577, CG13578, CG13585, CG13594, CG13599, CG1360, CG13603, CG13612, CG13615, CG13625, CG13630, CG13631, CG13640, CG13643, CG13653, CG13653-RA, CG13654, CG13667, CG13667-RB, CG13674, CG13675, CG13675-RB, CG1368, CG13689, CG13692,
CG13698, CG13700, CG13707, CG13708, CG1371, CG13712, CG13716, CG13722, CG13733, CG13733-RA, CG13739, CG13742, CG13743, CG13748, CG13760, CG13760-RB, CG13762-RB, CG13771, CG13775, CG13775-RA, CG13784, CG13800-RA, CG13804-RA, CG13807, CG13842,
CG13842-RA, CG13857, CG13868, CG13869, CG13877, CG13877-RA, CG13886, CG13887, CG13887-RB, CG13887-RC, CG13894, CG13896, CG13897-RA, CG13905-RA, CG13912, CG13919, CG13920, CG13921, CG13921-RC, CG13928, CG13931, CG13949, CG13954, CG13954-RB, CG13955,
CG13970, CG13970-RA, CG13994, CG13996, CG13998, CG13998-RA, CG13999, CG14005, CG14006, CG14011, CG14017, CG14024, CG14036, CG14036-RA, CG14052, CG14074, CG14079, CG14082, CG14131, CG14135, CG14154, CG14154-RB, CG1416, CG14168-RA, CG14191,
CG14191-RA, CG14194, CG14200, CG14200-RA, CG14210, CG14220, CG14223, CG14225-RA, CG14232, CG14235-RA, CG14237, CG14244, CG14245, CG14257, CG14304, CG14304-RB, CG14309, CG14315, CG14321, CG14321-RA, CG14324, CG14324-RA, CG14326, CG14339, CG14340,
CG14340-RA, CG14341, CG14342, CG14351-RA, CG14352, CG14353-RA, CG14357, CG14372-RB, CG14374, CG14377, CG14377-RA, CG14380, CG14383, CG14395, CG14398, CG1440, CG14401, CG14402, CG14406, CG14406-RA, CG14411, CG14414, CG14420, CG14423, CG14431,
CG14434, CG14435, CG14440, CG14441, CG14450, CG14450-RA, CG14452, CG14452-RA, CG14455, CG14456, CG14464, CG14478, CG14488, CG14488-RA, CG14506, CG14511, CG14523-RA, CG14527-RA, CG14545, CG14551, CG14556, CG14561, CG14562, CG14564, CG14564-RA,
CG14568, CG14569, CG14570, CG14573, CG14573-RA, CG14591, CG14608-RC, CG14610, CG14627, CG14628, CG14630, CG14636, CG14641, CG14642, CG14645, CG14646, CG14647, CG14650, CG14656-RA, CG14657, CG14662, CG14667, CG14693, CG14695, CG14696,
CG14696-RA, CG14710, CG14715, CG14721, CG14752, CG14755-RA, CG14756, CG14762, CG14762-RA, CG14763, CG14766, CG14777, CG14780, CG14780-RA, CG14795, CG14796-RA, CG14814-RA, CG14817, CG14819, CG14829, CG14830, CG14830-RA, CG14837, CG14837-RC, CG14839,
CG14840, CG14851, CG14853, CG14856, CG1486, CG14864, CG14864-RA, CG14866, CG14876, CG14881, CG14883, CG14892, CG14903, CG14907, CG14907-RB, CG14913, CG14915, CG1492, CG14929-RA, CG14932, CG14932-RB, CG14947, CG14949, CG14950-RB, CG14958,
CG14958-RA, CG14960, CG14963, CG14965, CG14967-RA, CG14971, CG14984, CG14989, CG14990, CG14990-RA, CG15004-RA, CG15011, CG15012, CG15022, CG15025, CG1504, CG15042, CG15080, CG15082, CG15083, CG15096, CG15097, CG15098, CG15111, CG15117,
CG15117-RC, CG15118, CG15120, CG15120-RA, CG15124, CG15126, CG15130, CG15142, CG15142-RA, CG15153, CG15153-RA, CG15158, CG15160, CG15165, CG15172, CG15186, CG15198, CG15199, CG15201, CG15208, CG15211, CG15226-RA, CG15236, CG15239, CG15247,
CG15247-RA, CG15249, CG15269, CG15269-RA, CG1529, CG15308, CG15308-RB, CG15312, CG1532, CG15322, CG15347, CG15347-RB, CG15356, CG15356-RA, CG15362, CG15365, CG15368, CG15369, CG15375, CG15386, CG15390, CG15395, CG15403, CG15412, CG15422,
CG15423, CG15435, CG15439, CG15445, CG15459, CG15459-RA, CG15460-RB, CG15460-RC, CG15465, CG15478, CG15483, CG15483-RA, CG15484, CG15514, CG15522, CG15525, CG15528, CG15533, CG15533-RA, CG15535, CG15536, CG15541, CG15544, CG15547, CG15561,
CG15563, CG15601, CG15617, CG15628, CG15639, CG15641, CG15641-RA, CG15642, CG15651, CG15673, CG15673-RC, CG15676, CG15705, CG1571, CG15715, CG15717, CG15728, CG15739, CG15742, CG15742-RC, CG15744-RA, CG15747, CG1575, CG15760, CG15771,
CG15772, CG15778-RA, CG1578, CG15780, CG15784, CG15786-RA, CG15803, CG15803-RA, CG15814, CG1582, CG15861, CG15865, CG15877, CG15881-RA, CG15890, CG15922, CG15930, CG1603, CG1607, CG1620, CG1622, CG1628, CG1635, CG1647, CG1648,
CG1663, CG1671, CG16710, CG16711, CG16717, CG16718-RB, CG16719, CG16721, CG16736, CG16736-RA, CG16743, CG16751, CG16753, CG16756, CG1677, CG16775, CG16779, CG16779-RA, CG16786, CG16787, CG16799, CG16799-RA, CG16800, CG16804, CG16825,
CG16826, CG16833-RB, CG16849-RA, CG16853, CG16888, CG16898, CG16903, CG16936-RA, CG1695, CG16953, CG16956, CG16956-RA, CG16970-RA, CG16972, CG16974, CG16974-RA, CG16978, CG16985, CG16989, CG17002, CG17019, CG17026, CG17028-RA, CG1703, CG17032,
CG17047, CG17047-RA, CG17068, CG17078, CG17090-RA, CG17104, CG17107, CG17122, CG17124, CG17127, CG17127-RA, CG17139, CG17140, CG17142-RB, CG17191, CG17193, CG17195, CG17196, CG17196-RA, CG17207, CG17209-RC, CG17211, CG17211-RA, CG17219, CG17221,
CG17224, CG17230, CG17233, CG17249, CG17261, CG17261-RA, CG17263, CG17264, CG17271, CG17287, CG17294, CG17319-RA, CG17323-RA, CG17327, CG17328, CG17337-RA, CG17338, CG17352-RD, CG17359, CG1737, CG17370-RC, CG17378, CG17385, CG17490, CG1750,
CG17544, CG17549, CG17574, CG17575, CG17593, CG17597, CG17600, CG17625, CG1764, CG17646, CG17646-RA, CG17648, CG17652, CG17660, CG17666, CG17681, CG17681-RA, CG17689-RA, CG17712, CG17721, CG17734, CG17734-RB, CG17735-RB, CG17740, CG17746,
CG17754, CG17754-RA, CG17764, CG17776, CG17778, CG17786, CG17803, CG17807, CG17821, CG17829-RC, CG17834, CG17838-RE, CG17838-RF, CG17839, CG17839-RC, CG17841, CG17855, CG1791, CG17917, CG17959, CG17977, CG17982, CG17999, CG1801, CG18011,
CG18048, CG18065-RA, CG18088, CG1809, CG18094, CG1812, CG18132, CG18135, CG18135-RA, CG18135-RC, CG18135-RD, CG18170, CG18179, CG18180, CG18180-RA, CG18259, CG18262, CG18273, CG18278, CG18301, CG18324, CG18336, CG18343, CG1835, CG18367,
CG18368, CG1840, CG18428, CG18428-RA, CG18467, CG18469, CG18476, CG1850, CG18507, CG18507-RB, CG18528, CG18542, CG18547, CG18558, CG18599, CG18622, CG18635, CG18659, CG18659-RA, CG18662, CG18663, CG18735, CG18766, CG18788, CG18808,
CG18808-RA, CG18815-RA, CG18842, CG1888, CG1896, CG1902, CG1907, CG1909, CG1910, CG1943, CG1951, CG1965, CG1979, CG1983, CG1998, CG2003, CG2006, CG2017, CG2021, CG2059, CG2082, CG2100, CG2126, CG2129, CG2150,
CG2159, CG2162, CG2164, CG2186, CG2201, CG2202, CG2211, CG2217, CG2218, CG2224, CG2225, CG2233, CG2246, CG2247, CG2256, CG2260, CG2269, CG2321, CG2519, CG2533, CG2540, CG2617, CG2656, CG2765, CG2772,
CG2790, CG2807, CG2818, CG2841, CG2852, CG2865, CG2889, CG2921, CG2924, CG2926, CG2930, CG2931, CG2955, CG2972, CG2975, CG2991, CG2993, CG30001, CG30015, CG30020, CG30050, CG30050-RB, CG30051-RC, CG30056, CG30056-RA,
CG30058, CG30060, CG3008, CG30080, CG30082, CG30083, CG30083-RA, CG30088, CG30088-RB, CG3009, CG30094-RA, CG30096, CG30098, CG30100, CG30105, CG30108, CG30115-RE, CG30120, CG30122, CG30122-RB, CG3014, CG30148, CG30156, CG30172, CG30177,
CG30178-RA, CG30182, CG30183, CG30184, CG30187, CG30187-RC, CG30195, CG30196-RA, CG30222, CG30269, CG30269-RA, CG30273-RA, CG30279, CG30289, CG3032, CG30339, CG30346, CG30349, CG30356, CG30356-RA, CG30360-RC, CG30369, CG3037, CG30377, CG30377-RA,
CG30379, CG3038, CG30381-RB, CG30383, CG30384, CG30387-RG, CG30389, CG30394, CG30395, CG30395-RB, CG30398, CG30398-RA, CG30414-RA, CG30423, CG30423-RB, CG30428, CG30431, CG30460, CG30460-RA, CG30460-RB, CG30484, CG30484-RA, CG30491, CG30492, CG30492-RE,
CG30503, CG3085, CG3097, CG31019, CG31028-RC, CG31033-RB, CG31033-RE, CG31038, CG31038-RC, CG3104, CG31041, CG31041-RA, CG31055, CG31063, CG31064, CG31064-RE, CG31075, CG31076, CG3108, CG31086, CG31086-RA, CG31088, CG31098, CG31100, CG31121,
CG31122, CG31123, CG31125, CG31126, CG31126-RA, CG31140, CG31140-RC, CG31141, CG31149-RA, CG31156, CG31157, CG31176, CG31183, CG3119, CG31191, CG31195, CG31211, CG31221, CG31222-RA, CG31224, CG3124, CG31251, CG31253, CG31267, CG31269,
CG31279, CG31279-RB, CG31296, CG31342, CG31358, CG31367-RA, CG31380, CG31380-RA, CG31381, CG31381-RA, CG31388-RA, CG31410-RB, CG31437, CG31437-RA, CG31441, CG31473, CG31495, CG31516, CG31522, CG31522-RD, CG31626, CG31626-RB, CG31627, CG3163, CG31636-RA,
CG31637, CG3165, CG31650, CG31663, CG31668, CG31668-RB, CG31675, CG31678, CG3168, CG31688, CG31689, CG31722, CG31729, CG31740, CG31751, CG31759, CG31759-RC, CG31763-RA, CG31777, CG31793, CG31798, CG31800, CG31807, CG31832, CG31869,
CG31909, CG3191, CG31913, CG31922, CG31926, CG31926-RA, CG31937, CG31937-RA, CG31955, CG31974, CG3198, CG31998, CG31998-RA, CG32017, CG32019-RC, CG32019-RD, CG32024, CG32026, CG32026-RA, CG32032, CG32040, CG32043-RC, CG32052, CG32066, CG32073,
CG32073-RA, CG32100, CG32102, CG32107, CG32107-RA, CG32108-RA, CG32110, CG32110-RA, CG32133-RA, CG32141-RA, CG32147, CG32158-RE, CG32161, CG32164-RA, CG32176, CG32181, CG32182, CG32182-RA, CG32194, CG32202, CG32203-RB, CG3222, CG32221, CG32235, CG3225,
CG3226, CG32260, CG32260-RA, CG32263-RA, CG32264, CG32264-RB, CG32264-RE, CG32264-RF, CG32267, CG32270-RA, CG32276, CG32277, CG32280, CG32298, CG32299, CG32306-RD, CG32313, CG32316, CG32318, CG32345, CG32364-RA, CG32369, CG32372-RA, CG32377-RA, CG32379,
CG32409, CG32425, CG32436, CG32454, CG32473, CG32473-RA, CG32473-RB, CG32473-RC, CG32483, CG32512, CG32521-RA, CG3253, CG32536, CG32541-RA, CG32544, CG32544-RA, CG32547, CG32554, CG32563, CG3257, CG32573, CG32573-RA, CG32576, CG32579, CG32588,
CG32626-RD, CG32638, CG32642, CG32647, CG32668, CG32679, CG32679-RA, CG32681, CG32685-RC, CG32686, CG32686-RB, CG32694, CG32694-RB, CG32694-RD, CG32695, CG3270, CG32705, CG32717-RA, CG32741-RA, CG32755, CG32762, CG32767, CG32767-RB, CG3277, CG32772,
CG32782-RC, CG32801, CG32812, CG32813, CG32813-RC, CG32813-RD, CG32813-RE, CG32815, CG32816, CG32833, CG32846, CG32847, CG32856, CG32950, CG32955, CG32982, CG33017, CG33017-RB, CG33056-RE, CG3306, CG33061, CG33067, CG33080, CG33082-RA, CG33098
